Phenotype: overriding aortic valve
Species: Mus musculus
Database: Mouse Genome Informatics, Mammalian Phenotype annotations of single-gene genotypes
Description: congenitally abnormal position of the aorta where the valve origin straddles the ventral septum and so receives ejected blood from the right ventricle as well as the left, frequently in conjunction with a ventricular septal defect
Identifier: MP:0000273
Synonyms: aortic dextroposition; DA; dextroposition of the aorta; overriding aorta
Parent terms: is a abnormal heart and great artery attachment

Genes whose perturbation gives this phenotype (71):
- Hey2 (hairy/enhancer-of-split related with YRPW motif 2): Hey2<tm1Uts>/Hey2<tm1Uts> PMID:12372254
- Ednra (endothelin receptor type A): Ednra<tm1Ywa>/Ednra<tm1Ywa> PMID:9449664; Ednra<tm1Ywa>/Ednra<tm1Ywa> PMID:9649553
- Adamts6 (ADAM metallopeptidase with thrombospondin type 1 motif 6): Adamts6<b2b1879.1Clo>/Adamts6<b2b1879.1Clo>; Adamts6<b2b2029Clo>/Adamts6<b2b2029Clo>; Adamts6<b2b2228Clo>/Adamts6<b2b2228Clo>; 5 more
- Pcnt (pericentrin (kendrin)): Pcnt<Gt(RRU388)Byg>/Pcnt<Gt(RRU388)Byg> PMID:25220058
- Nprl3 (nitrogen permease regulator-like 3): Nprl3<tm1.1Drhi>/Nprl3<tm1.1Drhi> PMID:22538705
- Actn4 (actinin alpha 4): Actn4<tm1a(EUCOMM)Wtsi>/Actn4<tm1a(EUCOMM)Wtsi>
- Gbx2 (gastrulation brain homeobox 2): Gbx2<tm1.1Mrt>/Gbx2<tm1.1Mrt> PMID:15996652
- Ift25 (intraflagellar transport 25): Ift25<tm1a(EUCOMM)Wtsi>/Ift25<tm1a(EUCOMM)Wtsi> PMID:22595669; Ift25<tm1b(EUCOMM)Wtsi>/Ift25<tm1b(EUCOMM)Wtsi> PMID:22595669
- Hoxa1 (homeobox A1): Hoxa1<tm3.1Mrc>/Hoxa1<tm3.1Mrc> PMID:21940751
- Hectd1 (HECT domain E3 ubiquitin protein ligase 1): Hectd1<b2b327Clo>/Hectd1<b2b327Clo>
- Anks6 (ankyrin repeat and sterile alpha motif domain containing 6): Anks6<b2b1801.1Clo>/Anks6<b2b1801.1Clo>; Anks6<tm1d(KOMP)Wtsi>/Anks6<tm1d(KOMP)Wtsi> PMID:32886109
- Fgf15 (fibroblast growth factor 15): Fgf15<tm1Sms>/Fgf15<tm1Sms> PMID:15789410; Fgf15<tm1Sms>/Fgf15<+> PMID:15789410
- b2b576Clo: b2b576Clo/b2b576Clo
- Kctd15 (potassium channel tetramerisation domain containing 15): Kctd15<tm1b(EUCOMM)Wtsi>/Kctd15<tm1b(EUCOMM)Wtsi> PMID:38113115
- b2b2187Clo: b2b2187Clo/b2b2187Clo
- b2b1835Clo: b2b1835Clo/b2b1835Clo
- Crkl (Crk like proto-oncogene, adaptor protein): Crkl<tm1Imo>/Crkl<tm1Imo> PMID:11242111
- Ackr3 (atypical chemokine receptor 3): Ackr3<tm1.1Fma>/Ackr3<tm1.1Fma> PMID:17804806; Ackr3<tm1.1Twb>/Ackr3<tm1.1Twb> PMID:21246655
- Ap2b1 (adaptor-related protein complex 2, beta 1 subunit): Ap2b1<b2b2321Clo>/Ap2b1<b2b2321Clo>
- b2b1709Clo: b2b1709Clo/b2b1709Clo
- Hic2 (hypermethylated in cancer 2): Hic2<Gt(RRN127)Byg>/Hic2<+> PMID:24748541
- Cirsr (corepressor of RBPJ and splicing regulator): Cir1<tm3a(KOMP)Wtsi>/Cir1<tm3a(KOMP)Wtsi>
- Atp11a (ATPase, class VI, type 11A): Atp11a<tm1a(KOMP)Wtsi>/Atp11a<tm1a(KOMP)Wtsi>
- Ltap1 (lipid transport auxiliary protein 1): 4933434E20Rik<tm1a(EUCOMM)Wtsi>/4933434E20Rik<tm1a(EUCOMM)Wtsi>
- Zfp366 (zinc finger protein 366): Zfp366<b2b2834Clo>/Zfp366<b2b2834Clo>
- Zfpm2 (zinc finger protein, multitype 2): Zfpm2<tm1Sho>/Zfpm2<tm1Sho> PMID:10892744
- b2b383Clo: b2b383Clo/b2b383Clo
- b2b2815Clo: b2b2815Clo/b2b2815Clo
- b2b2025Clo: b2b2025Clo/b2b2025Clo
- Pdgfrb (platelet derived growth factor receptor, beta polypeptide): Pdgfrb<b2b2903Clo>/Pdgfrb<b2b2903Clo>
- Ephb4 (Eph receptor B4): Ephb4<b2b2412Clo>/Ephb4<b2b2412Clo>
- Pigv (phosphatidylinositol glycan anchor biosynthesis, class V): Pigv<b2b2859Clo>/Pigv<b2b2859Clo>
- Dnaaf4 (dynein axonemal assembly factor 4): Dnaaf4<b2b811.1Clo>/Dnaaf4<b2b811.1Clo>; b2b811Clo/b2b811Clo
- Phc1 (polyhomeotic 1): Phc1<tm1Os>/Phc1<tm1Os> PMID:9367423
- Ets1 (Ets proto-oncogene 1, transcription factor): Ets1<tm2Jml>/Ets1<tm2Jml> PMID:35899771
- Trip11 (thyroid hormone receptor interactor 11): Trip11<Gt(AJ0490)Wtsi>/Trip11<Gt(AJ0490)Wtsi> PMID:19112494
- Ntf3 (neurotrophin 3): Ntf3<tm1Par>/Ntf3<tm1Par> PMID:8841198
- Adam19 (ADAM metallopeptidase domain 19): Adam19<Gt(Betageo)1Bbl>/Adam19<Gt(Betageo)1Bbl> PMID:14673146; Adam19<tm1Asf>/Adam19<tm1Asf> PMID:14975714
- Fgfr2 (fibroblast growth factor receptor 2): Fgfr2<tm3Dsn>/Fgfr2<tm3Dsn> PMID:16687131
- Ece1 (endothelin converting enzyme 1): Ece1<tm1Reh>/Ece1<tm1Reh> PMID:9449665; Ece1<tm1Reh>/Ece1<tm1Reh> PMID:9649553; Ece1<tm1Reh>/Ece1<tm1Reh> PMID:10811845
- Tbc1d32 (TBC1 domain family, member 32): Tbc1d32<b2b2596Clo>/Tbc1d32<b2b2596Clo>
- Mecom (MDS1 and EVI1 complex locus): Mecom<tm2.2Aspe>/Mecom<tm2.2Aspe> PMID:24586749
- Snx17 (sorting nexin 17): Snx17<b2b1625.1Clo>/Snx17<b2b1625.1Clo>
- Kat6a (K(lysine) acetyltransferase 6A): Kat6a<tm1Avo>/Kat6a<tm1Avo> PMID:22921202
- b2b1801.2Clo: b2b1801.2Clo/b2b1801.2Clo
- Cited2 (Cbp/p300-interacting transactivator, with Glu/Asp-rich carboxy-terminal domain, 2): Cited2<tm1Bha>/Cited2<tm1Bha> PMID:11694877
- Daw1 (dynein assembly factor with WDR repeat domains 1): Daw1<b2b1116Clo>/Daw1<b2b1116Clo>
- b2b1801Clo: b2b1801Clo/b2b1801Clo
- Smarca4 (SWI/SNF related, matrix associated, actin dependent regulator of chromatin, subfamily a, member 4): Smarca4<b2b692Clo>/Smarca4<b2b692Clo>
- Edn1 (endothelin 1): Edn1<tm1Utj>/Edn1<tm1Utj> PMID:7615798
- Ccdc39 (coiled-coil domain containing 39): Ccdc39<b2b2025.1Clo>/Ccdc39<b2b2025.1Clo>
- Myh10 (myosin, heavy polypeptide 10, non-muscle): Myh10<tm2Rsad>/Myh10<tm2Rsad> PMID:9356462; Myh10<b2b2437Clo>/Myh10<b2b2437Clo>
- Tll1 (tolloid-like): Tll1<b2b2476Clo>/Tll1<b2b2476Clo>
- Dnm2 (dynamin 2): Dnm2<b2b2159Clo>/Dnm2<b2b2159Clo>
- Atg16l1 (autophagy related 16 like 1): Atg16l1<tm1a(EUCOMM)Wtsi>/Atg16l1<tm1a(EUCOMM)Wtsi>
- b2b251Clo: b2b251Clo/b2b251Clo
- b2b2463Clo: b2b2463Clo/b2b2463Clo
- b2b2059Clo: b2b2059Clo/b2b2059Clo
- Wdfy3 (WD repeat and FYVE domain containing 3): Wdfy3<Tn(pb-Act-RFP)1.1Zhu>/Wdfy3<Tn(pb-Act-RFP)1.1Zhu> PMID:30428088
- Kif7 (kinesin family member 7): Kif7<b2b2254Clo>/Kif7<b2b2254Clo>
- b2b1625Clo: b2b1625Clo/b2b1625Clo
- Fbln1 (fibulin 1): Fbln1<Gt(XST011)Byg>/Fbln1<Gt(XST011)Byg> PMID:18538758; Fbln1<Gt(XST011)Byg>/Fbln1<tm1Tmpl> PMID:18538758
- b2b1723Clo: b2b1723Clo/b2b1723Clo
- b2b940Clo: b2b940Clo/b2b940Clo
- Vegfa (vascular endothelial growth factor A): Vegfa<tm1Pec>/Vegfa<tm1Pec> PMID:12539040
- Smad6 (SMAD family member 6): Smad6<b2b390Clo>/Smad6<b2b390Clo>
- Qrich1 (glutamine-rich 1): Qrich1<b2b2404Clo>/Qrich1<b2b2404Clo>
- Dctn5 (dynactin 5): Dctn5<b2b315Clo>/Dctn5<b2b315Clo>
- Sufu (SUFU negative regulator of hedgehog signaling): Sufu<b2b273Clo>/Sufu<b2b273Clo>
- Tab1 (TGF-beta activated kinase 1/MAP3K7 binding protein 1): Tab1<b2b449Clo>/Tab1<b2b449Clo>
- b2b191Clo: b2b191Clo/b2b191Clo
